Curated Gene Ontology annotations of one organism
Evidence codes: IDA direct assay; ISS sequence or structural similarity

peptidoglycan-based cell wall (cellular component, GO:0009274)
- eno (Enolase): located in, IDA PMID:9603964

glycerol kinase activity (molecular function, GO:0004370)
- glpK (Glycerol kinase): enables, ISS

glycerol metabolic process (biological process, GO:0006071)
- glpK: involved in, ISS

Organism: Streptococcus pyogenes MGAS10750
